# LCLAT1

Organism: Homo sapiens
Source: miEAA, miRTarBase mature

microRNAs (91):
- hsa-miR-203a-3p
- hsa-miR-4495
- hsa-miR-4649-3p
- hsa-miR-4533
- hsa-miR-302e
- hsa-miR-6878-5p
- hsa-miR-3156-3p
- hsa-miR-6833-5p
- hsa-miR-4262
- hsa-miR-541-3p
- hsa-miR-544b
- hsa-miR-5008-5p
- hsa-miR-302c-5p
- hsa-miR-4756-3p
- hsa-miR-301b-3p
- hsa-miR-19a-3p
- hsa-miR-520e-3p
- hsa-miR-30e-5p
- hsa-miR-1468-3p
- hsa-miR-520b-3p
- hsa-miR-3202
- hsa-miR-3133
- hsa-miR-7515
- hsa-miR-3908
- hsa-miR-181c-5p
- hsa-miR-301a-3p
- hsa-miR-4324
- hsa-miR-3666
- hsa-miR-30a-5p
- hsa-miR-548aw
- hsa-miR-302d-3p
- hsa-miR-654-5p
- hsa-miR-6835-3p
- hsa-miR-181a-5p
- hsa-miR-302d-5p
- hsa-miR-520c-3p
- hsa-miR-3665
- hsa-miR-4766-3p
- hsa-miR-373-3p
- hsa-miR-30b-5p
- hsa-miR-4295
- hsa-miR-186-5p
- hsa-miR-3919
- hsa-miR-548g-5p
- hsa-miR-6089
- hsa-miR-1260a
- hsa-miR-130b-3p
- hsa-miR-519b-3p
- hsa-miR-130a-3p
- hsa-miR-181d-5p
- hsa-miR-3942-5p
- hsa-miR-30c-5p
- hsa-miR-124-3p
- hsa-miR-30d-5p
- hsa-miR-3190-3p
- hsa-miR-21-3p
- hsa-miR-181b-5p
- hsa-miR-155-5p
- hsa-miR-1260b
- hsa-miR-4736
- hsa-miR-378a-5p
- hsa-miR-5590-3p
- hsa-miR-302a-3p
- hsa-miR-1200
- hsa-miR-372-3p
- hsa-miR-520d-3p
- hsa-miR-568
- hsa-miR-548aj-5p
- hsa-miR-3911
- hsa-miR-519c-3p
- hsa-miR-3934-5p
- hsa-miR-454-3p
- hsa-miR-4446-5p
- hsa-miR-548x-5p
- hsa-miR-519a-3p
- hsa-miR-302b-5p
- hsa-miR-6760-5p
- hsa-miR-302c-3p
- hsa-miR-142-5p
- hsa-miR-548f-5p
- hsa-miR-122b-3p
- hsa-miR-340-5p
- hsa-miR-302b-3p
- hsa-miR-19b-3p
- hsa-miR-6721-5p
- hsa-miR-520a-3p
- hsa-miR-188-3p
- hsa-miR-5680
- hsa-miR-4703-5p
- hsa-miR-3149
- hsa-miR-892c-5p
